Transcription factor: ZFP14 (ZFP14 zinc finger protein)
Species: Homo sapiens
Database: ChEA3 tissue library, innate immunity
Content: genes co-expressed with the factor in samples of this tissue

Co-expressed genes (300):
ZFP30 SCAI CEP97 TMEM106B ATRX ZC3H6 ZNF292 IFT81 XKR4 ARHGEF9 FER PSIP1 RFTN2 SCRN3 IFT38 KLHL7 HACE1 CNTNAP3B ZNF606 MACROD2 ST8SIA1 PCNX4 FRRS1L ARL10 WDR17
AKAP9 TTC3 CDH8 ZNF558 TSPAN6 GPRASP3 GABRB3 HLTF RP11-382A20.3 RCN2 PCYT1B NEGR1 LRRC49 NFIB ABI2 ST6GAL2 SEPTIN7 MAGI2 MYT1L GPC2 WNK3 NUDT3 KIAA1549 CLASP1 ZKSCAN1
MTX3 CACNG8 AS3MT SANBR KLHDC2 SCN3B NSD3 SRGAP3 TBC1D24 ARK2C SMARCC2 SPAST ZNF385D ZNF74 MORN4 NOVA1 FZD3 SOX4 SNAPC3 TTLL7 KIF3A ATCAY FAT3 CLCN3 ROBO2
KLF12 SYT16 ZNF605 DOCK7 SLC30A9 SCD5 ZNF470 PYGO1 NFIA ABAT ZNF532 SOX11 CFAP263 ZNF677 ZFHX4 DACH1 MAPK10 ZNF354C CSRNP3 SCN3A ZNF770 FNBP1L DENND5B DAAM1 PAK3
TCAF1 GJC1 GRIA3 NUDCD2 MCF2L KLHL23 PCDHA4 CASD1 GAB1 PPP1R9A MAGI1 PNMA2 MAST1 BCL11B EGLN1 DCX CEP290 CBX5 RSBN1 PCMTD2 AP3B2 PPP2R2B MYEF2 GRIA4 ASXL3
CHL1 TMTC4 LMX1B USP22 IFT172 FAM117B GPM6B PIP4K2B SCAMP1 ADGRB3 RAB3C SLC7A14 MAP6 GPM6A GABRA2 CLVS2 TMOD2 NBEA MAP2 POU3F4 ANK2 MATR3 SHANK2 STOX2 SCHIP1
CECR2 RIMS1 DZIP3 SRCIN1 CTNND2 CADPS ELAVL2 RALGPS1 DYNC2LI1 TMEM178B ADGRL3 RP3-403A15.5 PLCH1 CCDC191 CNTN4 LRRC4C DHX40 RUNX1T1 PTPRZ1 CCDC102B NTRK3 CXADR AKAP6 LRRC7 NMNAT2
ERBB4 RNF157 KAT6B PPFIA2 POU3F2 RFX4 KIAA1549L CAMK4 DISP2 KIAA0408 SEMA6A RFX3 C3orf70 MAGI3 NPHP1 NCBP2 QKI ZNF608 LRRN3 SCRN1 KBTBD6 ZIC1 ALDH7A1 CASC3 CBX1
AMER2 CASTOR3P DLG2 PARD3B SAMD5 PREX2 CHD7 CHGB NOVA2 NLGN1 PFN2 HMGN1 NEO1 CACNA2D1 MBOAT2 NAPB LSAMP DDHD2 GRIA1 MARCHF6 ABCA8 TRIM2 TNKS SPTBN1 AUTS2
ADCY2 ANKRD26 EBF2 KIF5C PNMA8A KIF21A SOX9 BICD1 MCC ADCY1 NAP1L1 ZC3H13 BRD3OS NRXN1 MYH10 CLASP2 DZIP1 TLCD5 CLCC1 RBFOX2 SLC35F1 ARHGAP35 KATNAL1 OGA PCDHB2
TMEFF1 SLC4A8 UNC5D SERTAD4 SYT1 DCLK1 DPP10 CRB1 SCUBE2 KIAA1958 THSD7A WNT3 ST8SIA2 CD24 DCLK2 GPR173 RUFY3 SLC12A2 LIX1L LRATD1 ARMCX4 CNTN1 ADGRL2 CDH2 MAP1B
GRIN2B TSPAN5 ZIC3 SKIDA1 MSI2 FLRT3 CXXC4 LRP2 B3GALNT1 ADCYAP1R1 MPDZ BMP7 RBMS3 TENM3 ROBO1 GOLGA2P10 JAM2 IL17RD FUT9 PEG3 DBN1 FIGN DDAH1 DCC NPAS3
